Relations of Homo sapiens CRYBB2 in curated interaction databases, through Pathway Commons

CRYBB2 interacts with CRYAA (IntAct/BioGRID/HPRD) [PMID 11700327, 12601044]; CRYAB (IntAct/BioGRID/HPRD) [PMID 11700327, 12601044, 16274233]; CRYBA1 (IntAct/BioGRID/HPRD) [PMID 17662718, 32296183]; CRYBA2 (IntAct/HPRD) [PMID 17662718]; CRYBA4 (IntAct/HPRD) [PMID 17662718]; CRYGC (IntAct/BioGRID/HPRD) [PMID 11700327, 12601044]; HSPB1 (IntAct/BioGRID/HPRD) [PMID 11700327]; LMO4 (IntAct/BioGRID) [PMID 32296183]; MIP (BioGRID) [PMID 18004741].